# cerebral cortex (part 4 of 12)

Organism: Mus musculus
Source: Alliance of Genome Resources curated wild-type expression
Aspect: anatomical structure
Further genes annotated only to more specific terms: 1659

Genes expressed here, continued:
- Dnmt3b: (TS25, immunohistochemistry) PMID:16288735; (TS22, RNA in situ) PMID:14681479
- Dnmt3l: (TS22, RNA in situ) PMID:14681479
- Dnttip1: (TS28, knock-in reporter) PMID:24194600
- Doc2a: (TS26, western) PMID:15145078
- Doc2b: (TS26, western) PMID:15145078
- Doc2g: (TS28, RNA in situ) PMID:16602821
- Dock10: (TS28, RNA in situ) PMID:16602821
- Dock2: (TS28, RNA in situ) PMID:16602821
- Dock3: (TS28, RNA in situ) PMID:16602821
- Dock7: (TS24, western) PMID:22842144; (TS28, RNA in situ) PMID:16602821; 4 more
- Dock8 (dedicator of cytokinesis 8): (TS28, RNA in situ) PMID:16602821
- Dohh: (TS28, RNA in situ) PMID:15226823
- Dok1: (TS28, RNA in situ) PMID:16602821
- Dok4: (TS28, RNA in situ) PMID:16602821
- Dok5: (TS28, RNA in situ) PMID:16602821
- Dpf1: (TS21, RNA in situ) PMID:15618518; (TS21, RNA in situ) PMID:18250082; 6 more
- Dpf2: (TS22, RNA in situ) PMID:14681479; (TS28, RNA in situ) PMID:16602821; 2 more
- Dpf3: (TS28, RNA in situ) PMID:16602821; (TS27, RNA in situ) PMID:15618518; 1 more
- Dpm1: (TS22, RNA in situ) PMID:14681479
- Dpm2: (TS28, knock-in reporter) PMID:24194600
- Dpp9: (TS27, immunohistochemistry) PMID:28887018; (TS27, RNA in situ) PMID:28887018
- Dppa1: (TS28, knock-in reporter) PMID:24194600; (TS28, RNA in situ) PMID:16602821
- Dppa3: (TS28, RNA in situ) PMID:16602821
- Dpy19l1: (TS27, RNA in situ) PMID:22028030; (TS22, RT-PCR) PMID:22028030; 6 more
- Dpy19l2 (dpy-19 like 2): (TS22, RT-PCR) PMID:22028030; (TS28, RT-PCR) PMID:22028030
- Dpy19l3: (TS28, RT-PCR) PMID:22028030; (TS22, RNA in situ) PMID:22028030; 1 more
- Dpy19l4: (TS28, RT-PCR) PMID:22028030; (TS22, RT-PCR) PMID:22028030
- Dpyd: (TS22, RNA in situ) PMID:14681479; (TS23, RNA in situ) PMID:21267068
- Dpysl2: (TS24, immunohistochemistry) PMID:9555025; (TS28, western) PMID:19652227; 2 more
- Dpysl3: (TS27, immunohistochemistry) PMID:22234963; (TS24, immunohistochemistry) PMID:22234963; 2 more
- Dpysl4: (TS22, RNA in situ) PMID:14681479
- Draxin: (TS27, RT-PCR) PMID:23416452; (TS28, RT-PCR) PMID:23416452; 5 more
- Drc8 (dynein regulatory complex subunit 8): (TS28, knock-in reporter) PMID:24194600
- Drd1: (TS25, RNA in situ) PMID:10998124; (TS28, RT-PCR); 2 more
- Drd2: (TS28, RNA in situ) PMID:16602821; (TS28, RT-PCR)
- Drd3 (dopamine receptor D3): (TS28, RNA in situ) PMID:16602821; (TS28, RT-PCR)
- Drd4: (TS28, RNA in situ) PMID:16602821; (TS28, RT-PCR)
- Drd5: (TS28, RT-PCR); (TS28, RNA in situ) PMID:16602821
- Drg1: (TS22, RNA in situ) PMID:14681479
- Drosha: (TS28, RNA in situ) PMID:16602821
- Drp2 (dystrophin related protein 2): (TS28, RT-PCR)
- Dscam: (TS22, RNA in situ) PMID:12051741; (TS28, RNA in situ) PMID:11237714; 2 more
- Dscaml1: (TS20, RNA in situ) PMID:12051741; (TS28, RNA in situ) PMID:11453658; 1 more
- Dse: (TS28, knock-in reporter) PMID:24194600
- Dst (dystonin): (TS28, knock-in reporter) PMID:24194600
- Dstn (destrin): (TS28, western) PMID:17875668
- Dstyk: (TS28, RNA in situ) PMID:17123648
- Dtd1: (TS22, RNA in situ) PMID:14681479
- Dtna: (TS28, RNA in situ) PMID:16602821
- Dtnbp1: (TS27, western) PMID:19546860; (TS28, RNA in situ) PMID:16602821; 3 more
- Dtx1: (TS20, RNA in situ) PMID:11731257; (TS22, RNA in situ) PMID:14681479
- Dtx4: (TS28, RNA in situ) PMID:16602821; (TS28, RNA in situ) PMID:15226823
- Dtymk (deoxythymidylate kinase): (TS22, RNA in situ) PMID:14681479
- Dubr: (TS27, RT-PCR) PMID:36417851
- Dus2: (TS21, RNA in situ) PMID:16033648; (TS27, RNA in situ) PMID:16033648
- Dusp1: (TS22, RNA in situ) PMID:14681479; (TS28, RNA in situ) PMID:16602821
- Dusp10: (TS23, RT-PCR) PMID:33903225; (TS26, RT-PCR) PMID:33903225; 1 more
- Dusp11: (TS28, RNA in situ) PMID:16602821
- Dusp12: (TS28, RNA in situ) PMID:16602821
- Dusp14: (TS22, RNA in situ) PMID:14681479; (TS28, RNA in situ) PMID:16602821
- Dusp16: (TS28, RNA in situ) PMID:16602821; (TS22, RNA in situ) PMID:14681479
- Dusp18: (TS28, RNA in situ) PMID:16602821
- Dusp2: (TS28, RNA in situ) PMID:16602821
- Dusp3: (TS28, RNA in situ) PMID:16602821
- Dusp4: (TS28, western) PMID:25397900; (TS20, western) PMID:25397900; 3 more
- Dusp6: (TS28, RNA in situ) PMID:16602821
- Dusp7 (dual specificity phosphatase 7): (TS22, RNA in situ) PMID:14681479
- Dusp8: (TS28, RNA in situ) PMID:16602821
- Dusp9: (TS22, RNA in situ) PMID:14681479
- Dut: (TS28, RNA in situ) PMID:16602821
- Duxbl1: (TS23, RNA in situ) PMID:21267068
- Dvl1: (TS22, RNA in situ) PMID:16487141; (TS21, RT-PCR) PMID:35253879; 3 more
- Dvl2: (TS28, RNA in situ) PMID:16602821; (TS28, RNA in situ) PMID:16487141; 2 more
- Dvl3: (TS28, RT-PCR); (TS28, RNA in situ) PMID:16487141; 1 more
- Dync1h1: (TS23, RNA in situ) PMID:16919471
- Dync1i1: (TS28, RT-PCR) PMID:22442009; (TS28, RT-PCR) PMID:20657784
- Dync1i2: (TS28, RT-PCR) PMID:20657784; (TS27, RT-PCR) PMID:35253879; 1 more
- Dync2h1: (TS26, RT-PCR) PMID:27984743
- Dynll1: (TS28, RNA in situ) PMID:16602821
- Dynlrb1: (TS28, RNA in situ) PMID:16602821
- Dynlt1b: (TS21, western) PMID:19448628; (TS24, western) PMID:19448628; 4 more
- Dyrk1a: (TS25, RNA in situ) PMID:8975710; (TS23, immunohistochemistry) PMID:9878567; 2 more
- Dyrk2 (dual-specificity tyrosine phosphorylation regulated kinase 2): (TS23, RNA in situ) PMID:21267068
- E2f1: (TS28, RT-PCR) PMID:34746147; (TS26, RT-PCR) PMID:34746147; 2 more
- E2f2: (TS24, RNA in situ) PMID:39664574; (TS21, RNA in situ) PMID:15618518; 4 more
- E2f3: (TS28, RT-PCR) PMID:34746147; (TS22, RNA in situ) PMID:14681479; 1 more
- E2f4 (E2F transcription factor 4): (TS22, RNA in situ) PMID:14681479; (TS28, RT-PCR) PMID:34746147; 2 more
- E2f5: (TS28, RT-PCR) PMID:34746147; (TS26, RT-PCR) PMID:34746147
- E2f6: (TS26, RT-PCR) PMID:34746147; (TS22, RNA in situ) PMID:14681479; 2 more
- E2f8: (TS28, RNA in situ) PMID:16602821
- E4f1: (TS22, RNA in situ) PMID:14681479
- Eaf1: (TS28, knock-in reporter) PMID:24194600
- Ebag9: (TS28, RNA in situ) PMID:16602821
- Ebf1 (early B cell factor 1): (TS21, RNA in situ) PMID:15618518; (TS21, RNA in situ) PMID:33760820; 7 more
- Ebf2: (TS21, RNA in situ) PMID:9389446; (TS22, RNA in situ) PMID:9389446; 1 more
- Ebf3: (TS23, RNA in situ) PMID:33760820; (TS23, RNA in situ) PMID:19030180; 5 more
- Ece1: (TS28, northern) PMID:10811845
- Ece2: (TS28, northern) PMID:10811845
- Ecel1: (TS28, RNA in situ) PMID:16602821; (TS22, RNA in situ) PMID:30635555
- Ech1: (TS20, RT-PCR) PMID:31097699
- Echdc2: (TS22, RNA in situ) PMID:14681479
- Echs1: (TS20, RT-PCR) PMID:31097699; (TS22, RNA in situ) PMID:14681479
- Eci1: (TS20, RT-PCR) PMID:31097699
- Eci2: (TS22, RNA in situ) PMID:14681479; (TS28, knock-in reporter) PMID:24194600
- Ecm2: (TS21, RT-PCR) PMID:27224923
- Ecpas: (TS27, western) PMID:31910261; (TS28, western) PMID:31910261; 1 more
- Ecrg4: (TS28, RT-PCR) PMID:21349154
- Edf1: (TS28, RNA in situ) PMID:16602821
- Edn1: (TS28, RT-PCR)
- Ednra: (TS28, knock-in reporter) PMID:24194600
- Ednrb: (TS28, RT-PCR) PMID:37923173; (TS22, RNA in situ) PMID:30635555; 2 more
- Eea1: (TS28, immunohistochemistry) PMID:27256505
- Eed: (TS22, RNA in situ) PMID:19535498; (TS28, RNA in situ) PMID:16602821
- Eef1a1 (eukaryotic translation elongation factor 1 alpha 1): (TS28, RT-PCR); (TS28, RNA in situ) PMID:16602821
- Eef1a2: (TS28, RNA in situ) PMID:16602821; (TS28, RT-PCR)
- Eef1akmt2: (TS28, knock-in reporter) PMID:24194600
- Eef1b2: (TS28, RNA in situ) PMID:16602821; (TS27, RT-PCR) PMID:24589776; 1 more
- Eef1e1: (TS28, RNA in situ) PMID:16602821
- Eef2: (TS23, western) PMID:38849354; (TS21, western) PMID:38849354; 5 more
- Eef2k: (TS28, RNA in situ) PMID:12213630; (TS27, RNA in situ) PMID:12213630
- Efcab14 (EF-hand calcium binding domain 14): (TS28, knock-in reporter) PMID:24194600
- Efemp2: (TS28, RT-PCR)
- Efhc1: (TS24, RT-PCR) PMID:20015616; (TS28, RT-PCR) PMID:20015616; 1 more
- Efhd2: (TS28, western) PMID:25133820; (TS26, western) PMID:25133820
- Efna1: (TS22, RNA in situ) PMID:14681479; (TS28, RNA in situ) PMID:16602821
- Efna2: (TS22, RNA in situ) PMID:14681479; (TS28, RNA in situ) PMID:16602821
- Efna3: (TS28, RNA in situ) PMID:16602821; (TS22, RNA in situ) PMID:14681479
- Efna4: (TS28, RNA in situ) PMID:16602821
- Efna5: (TS28, RNA in situ) PMID:16602821; (TS22, RNA in situ) PMID:14681479; 3 more
- Efnb1: (TS21, immunohistochemistry) PMID:19515977; (TS28, RNA in situ) PMID:16602821; 3 more
- Efnb2: (TS21, immunohistochemistry) PMID:15240555; (TS28, RNA in situ) PMID:16602821
- Efnb3: (TS22, RNA in situ) PMID:14681479; (TS28, RNA in situ) PMID:16602821; 1 more
- Efs: (TS28, RT-PCR)
- Egf: (TS20, RNA in situ) PMID:12878679; (TS28, RT-PCR)
- Egfr: (TS26, immunohistochemistry) PMID:39392208; (TS24, immunohistochemistry) PMID:11684657; 5 more
- Egln1: (TS22, RT-PCR) PMID:26972007
- Egln2: (TS22, RT-PCR) PMID:26972007
- Egr1: (TS28, RT-PCR) PMID:42072352; (TS24, RT-PCR) PMID:42072352; 2 more
- Egr4: (TS27, RNA in situ) PMID:15618518
- Ehf: (TS28, RNA in situ) PMID:16602821
- Ehhadh: (TS22, RNA in situ) PMID:14681479; (TS20, RT-PCR) PMID:31097699; 1 more
- Ehmt2 (euchromatic histone lysine N-methyltransferase 2): (TS22, RNA in situ) PMID:14681479
- Ei24: (TS28, RT-PCR)
- Eif1ad: (TS28, knock-in reporter) PMID:24194600
- Eif1ax: (TS20, RT-PCR) PMID:31097699
- Eif1b: (TS20, RT-PCR) PMID:31097699; (TS28, knock-in reporter) PMID:24194600
- Eif2ak2: (TS27, RNA in situ) PMID:16033648; (TS21, RNA in situ) PMID:16033648
- Eif2b1: (TS28, RNA in situ) PMID:16602821; (TS23, RNA in situ) PMID:21267068
- Eif2b3: (TS28, RNA in situ) PMID:16602821
- Eif2b4: (TS28, RNA in situ) PMID:16602821
- Eif2b5: (TS28, RNA in situ) PMID:16602821
- Eif2s1: (TS22, immunohistochemistry) PMID:38849354; (TS20, immunohistochemistry) PMID:38849354
- Eif3a: (TS28, RNA in situ) PMID:16602821
- Eif3b: (TS21, RNA in situ) PMID:16033648; (TS27, RNA in situ) PMID:16033648
- Eif3c: (TS28, RNA in situ) PMID:16602821; (TS23, RNA in situ) PMID:16919471
- Eif3h: (TS28, RNA in situ) PMID:16602821
- Eif4a1: (TS20, western) PMID:38849354; (TS23, western) PMID:38849354; 7 more
- Eif4e: (TS20, RT-PCR) PMID:25456498; (TS20, western) PMID:25456498
- Eif4e3: (TS28, RNA in situ) PMID:16602821
- Eif4ebp1: (TS28, RNA in situ) PMID:16602821
- Eif4enif1 (eukaryotic translation initiation factor 4E nuclear import factor 1): (TS20, western) PMID:25456498; (TS23, immunohistochemistry) PMID:25456498; 1 more
- Eif4g2: (TS20, RT-PCR) PMID:31097699
- Eif4h (eukaryotic translation initiation factor 4H): (TS28, knock-in reporter) PMID:24194600
- Eif5: (TS21, RNA in situ) PMID:15618518; (TS28, RNA in situ) PMID:15226823
- Elavl1 (ELAV like RNA binding protein 1): (TS28, RNA in situ) PMID:16602821; (TS21, RNA in situ) PMID:16033648
- Elavl2 (ELAV like RNA binding protein 2): (TS27, RNA in situ) PMID:16033648; (TS28, RNA in situ) PMID:16602821; 2 more
- Elavl3: (TS20, immunohistochemistry) PMID:33798452; (TS28, RNA in situ) PMID:16602821; 1 more
- Elavl4: (TS22, RNA in situ) PMID:22895702; (TS28, western) PMID:20584986; 6 more
- Elf2: (TS28, RNA in situ) PMID:16602821; (TS22, RNA in situ) PMID:14681479
- Elf3: (TS28, RNA in situ) PMID:16602821
- Elfn1: (TS28, western) PMID:25047565; (TS28, immunohistochemistry) PMID:25047565
- Elk1: (TS22, RNA in situ) PMID:14681479; (TS28, knock-in reporter) PMID:24194600
- Elk3: (TS22, RNA in situ) PMID:14681479
- Elk4: (TS27, RNA in situ) PMID:15618518; (TS28, RNA in situ) PMID:16602821; 1 more
- Elmo1: (TS28, RNA in situ) PMID:16443196; (TS28, RNA in situ) PMID:31521773; 3 more
- Elmo2: (TS25, RNA in situ) PMID:31521773; (TS27, RNA in situ) PMID:16443196; 2 more
- Elmo3: (TS28, RNA in situ) PMID:16602821; (TS25, RNA in situ) PMID:31521773
- Elmod1 (ELMO/CED-12 domain containing 1): (TS28, knock-in reporter) PMID:24194600
- Elmod3: (TS21, RNA in situ) PMID:16033648
- Elof1: (TS28, knock-in reporter) PMID:24194600
- Elovl2: (TS22, RNA in situ) PMID:14681479
- Elovl5: (TS22, RNA in situ) PMID:14681479
- Elovl6: (TS22, RNA in situ) PMID:14681479
- Elp1: (TS28, western) PMID:34620845; (TS20, RNA in situ) PMID:19185337; 2 more
- Elp3: (TS24, western) PMID:19185337; (TS28, western) PMID:34620845; 1 more
- Elp4: (TS22, immunohistochemistry) PMID:19185337; (TS24, western) PMID:19185337
- Elp5 (elongator acetyltransferase complex subunit 5): (TS24, western) PMID:19185337; (TS22, immunohistochemistry) PMID:19185337
- Emc10: (TS28, knock-in reporter) PMID:24194600
- Emc8: (TS28, knock-in reporter) PMID:24194600
- Emg1: (TS28, knock-in reporter) PMID:24194600
- Emilin1: (TS26, RT-PCR) PMID:33903225; (TS23, RT-PCR) PMID:33903225
- Eml1: (TS28, RNA in situ) PMID:15226823
- Eml2: (TS28, knock-in reporter) PMID:24194600
- Eml4: (TS27, RNA in situ) PMID:17196341; (TS28, western) PMID:17196341; 3 more
- Emp3: (TS28, northern) PMID:9204931; (TS23, northern) PMID:9204931
- Emx1: (TS22, immunohistochemistry) PMID:8843394; (TS21, RNA in situ) PMID:15618518; 24 more
- Emx2 (empty spiracles homeobox 2): (TS23, RNA in situ) PMID:17207666; (TS23, RNA in situ) PMID:42191083; 18 more
- En1 (engrailed 1): (TS28, RNA in situ) PMID:16602821
- En2: (TS28, RNA in situ) PMID:16602821; (TS28, RT-PCR)
- Enah: (TS26, western) PMID:10069337; (TS24, knock-in reporter) PMID:10069337; 3 more
- Enc1: (TS22, RNA in situ) PMID:14681479; (TS28, RNA in situ) PMID:16602821
- Eno1: (TS28, RNA in situ) PMID:16602821; (TS25, RT-PCR) PMID:27215380; 2 more
- Eno2 (enolase 2, gamma neuronal): (TS28, RNA in situ) PMID:16602821; (TS22, RNA in situ) PMID:14681479; 2 more
- Eno3: (TS25, RT-PCR) PMID:27215380; (TS28, RT-PCR); 1 more
- Enoph1: (TS22, RNA in situ) PMID:14681479
- Enox1: (TS28, knock-in reporter) PMID:24194600
- Enox2: (TS21, RNA in situ) PMID:16033648
- Enpp1: (TS28, RNA in situ) PMID:16602821
- Enpp2: (TS22, western) PMID:25788872; (TS22, RNA in situ) PMID:14681479; 4 more
- Enpp5: (TS28, RNA in situ) PMID:16602821; (TS28, knock-in reporter) PMID:24194600
- Ensa: (TS28, RNA in situ) PMID:16602821
- Entpd3: (TS22, RNA in situ) PMID:14681479
- Entpd4 (ectonucleoside triphosphate diphosphohydrolase 4): (TS22, RNA in situ) PMID:14681479; (TS28, RNA in situ) PMID:16602821
- Entpd6: (TS22, RNA in situ) PMID:14681479
- Eomes: (TS22, immunohistochemistry) PMID:30635555; (TS22, immunohistochemistry) PMID:19883498; 83 more
- Ep300: (TS28, RT-PCR) PMID:29184203
- Epas1: (TS28, knock-in reporter) PMID:24194600; (TS26, RNA in situ) PMID:30635555
- Epb41: (TS28, RNA in situ) PMID:16602821
- Epb41l1: (TS28, knock-in reporter) PMID:24194600; (TS27, western) PMID:22982319
- Epb41l2: (TS27, western) PMID:22982319; (TS28, RNA in situ) PMID:16602821; 1 more
- Epb41l3: (TS28, RNA in situ) PMID:16602821; (TS20, immunohistochemistry) PMID:22982319; 1 more
- Epb41l4b: (TS28, knock-in reporter) PMID:24194600
- Epcam: (TS28, RNA in situ) PMID:16602821
- Epcip: (TS22, RNA in situ) PMID:14681479
- Epha1 (Eph receptor A1): (TS28, RNA in situ) PMID:16602821
- Epha2: (TS22, western) PMID:14988728; (TS28, RNA in situ) PMID:7609620; 1 more
- Epha3: (TS20, western) PMID:15892098; (TS28, RNA in situ) PMID:16602821; 7 more
- Epha4: (TS23, immunohistochemistry) PMID:14516691; (TS21, immunohistochemistry) PMID:14516691; 7 more
- Epha5: (TS22, RNA in situ) PMID:15788771; (TS22, RNA in situ) PMID:9221918; 8 more
- Epha6: (TS28, RNA in situ) PMID:16602821
- Epha7: (TS22, RNA in situ) PMID:14681479; (TS27, RNA in situ) PMID:8541219; 11 more
- Epha8: (TS22, RNA in situ) PMID:14681479; (TS23, RNA in situ) PMID:21267068; 1 more
- Ephb1: (TS22, RNA in situ) PMID:14681479; (TS28, RNA in situ) PMID:7609620; 2 more
- Ephb2: (TS25, RT-PCR) PMID:37923173; (TS28, RNA in situ) PMID:16602821; 3 more
- Ephb3: (TS28, RNA in situ) PMID:16602821; (TS24, RNA in situ) PMID:7478528
- Ephb4: (TS28, RT-PCR); (TS24, RNA in situ) PMID:7478528
- Ephb6: (TS28, RNA in situ) PMID:16602821; (TS22, RNA in situ) PMID:14681479
- Epm2a: (TS28, RNA in situ) PMID:11355878
- Epop: (TS28, RNA in situ) PMID:23180766; (TS20, RNA in situ) PMID:23180766
- Eps8: (TS28, RNA in situ) PMID:16602821
- Eps8l3: (TS22, RNA in situ) PMID:14681479
- Epyc: (TS28, RNA in situ) PMID:16602821
- Erap1: (TS28, RT-PCR)
- Eras: (TS28, RT-PCR) PMID:28117393
- Erbb2: (TS28, RT-PCR)
- Erbb3: (TS28, RT-PCR)
- Erbb4: (TS20, RNA in situ) PMID:9342050; (TS27, RT-PCR) PMID:29317193; 7 more
- Erc2: (TS28, RNA in situ) PMID:16602821
- Ercc1: (TS27, RNA in situ) PMID:14651920
- Ercc3: (TS27, RNA in situ) PMID:7805288
- Ercc4: (TS28, RNA in situ) PMID:16602821
- Ercc5: (TS28, RNA in situ) PMID:16602821
- Erdr1x: (TS28, RNA in situ) PMID:16602821
- Erdr1y: (TS28, RNA in situ) PMID:16602821
- Erf: (TS21, RNA in situ) PMID:15618518
- Erg: (TS22, RNA in situ) PMID:14681479
- Erh: (TS22, RNA in situ) PMID:14681479
- Ermp1: (TS28, knock-in reporter) PMID:24194600
- Ern1: (TS25, western) PMID:38849354; (TS25, western) PMID:30013108; 19 more
- Ern2 (endoplasmic reticulum to nucleus signalling 2): (TS28, RNA in situ) PMID:16602821
- Esco2: (TS22, RNA in situ) PMID:14681479; (TS23, immunohistochemistry) PMID:33798452
- Esd: (TS22, RNA in situ) PMID:14681479
- Espl1: (TS22, RNA in situ) PMID:14681479
- Esr1: (TS27, RNA in situ) PMID:15618518; (TS25, RT-PCR) PMID:30319350; 4 more
- Esr2: (TS28, RT-PCR) PMID:30319350; (TS24, immunohistochemistry) PMID:17159139; 2 more
- Esrp1: (TS27, RNA in situ) PMID:16033648
- Esrra: (TS21, RNA in situ) PMID:15618518; (TS21, RNA in situ) PMID:9256346; 3 more
- Esrrg: (TS26, RNA in situ) PMID:11025225; (TS27, RNA in situ) PMID:15618518; 5 more
- Ess2: (TS28, RT-PCR) PMID:14614146; (TS28, RNA in situ) PMID:16602821
- Esx1: (TS21, RNA in situ) PMID:15618518; (TS27, RNA in situ) PMID:15618518
- Etf1: (TS28, RNA in situ) PMID:16602821
- Etfa: (TS22, RNA in situ) PMID:14681479
- Etfdh: (TS22, RNA in situ) PMID:14681479
- Ets1: (TS22, RNA in situ) PMID:7689222; (TS22, RNA in situ) PMID:14681479
- Etv1: (TS21, RNA in situ) PMID:15618518; (TS24, RNA in situ) PMID:21368052; 4 more
- Etv3: (TS28, RNA in situ) PMID:16602821; (TS27, RNA in situ) PMID:15618518; 1 more
- Etv5: (TS27, RNA in situ) PMID:15618518; (TS28, RNA in situ) PMID:16602821; 1 more
- Etv6: (TS28, RNA in situ) PMID:16602821; (TS22, RNA in situ) PMID:14681479
- Eva1c: (TS22, RNA in situ) PMID:14681479
- Evl: (TS28, western) PMID:10069337; (TS27, western) PMID:10069337; 2 more
- Evx1: (TS27, RNA in situ) PMID:15618518; (TS28, RNA in situ) PMID:16602821
- Evx2 (even-skipped homeobox 2): (TS27, RNA in situ) PMID:15618518; (TS28, RNA in situ) PMID:16602821; 1 more
- Ewsr1: (TS27, western) PMID:35253879; (TS28, western) PMID:28453628; 5 more
- Exosc1: (TS22, RNA in situ) PMID:33462115
- Exosc10: (TS22, RNA in situ) PMID:33462115
- Exosc2: (TS22, RNA in situ) PMID:33462115
- Exosc3: (TS22, RNA in situ) PMID:33462115
- Exosc5 (exosome component 5): (TS22, RNA in situ) PMID:33462115
- Exosc6: (TS28, RNA in situ) PMID:16602821; (TS22, RNA in situ) PMID:33462115
- Exosc7 (exosome component 7): (TS22, RNA in situ) PMID:33462115
- Exosc8: (TS22, RNA in situ) PMID:33462115; (TS28, knock-in reporter) PMID:24194600
- Exosc9: (TS22, RNA in situ) PMID:33462115
- Ext1: (TS22, RNA in situ) PMID:14681479
- Ext2: (TS28, RNA in situ) PMID:16602821
- Extl3: (TS22, RNA in situ) PMID:14681479; (TS22, RNA in situ) PMID:15246697; 1 more
- Eya1 (EYA transcriptional coactivator and phosphatase 1): (TS20, RNA in situ) PMID:9006082
- Ezh2 (enhancer of zeste 2 polycomb repressive complex 2 subunit): (TS28, RT-PCR); (TS28, western) PMID:26499080; 22 more
- Ezr: (TS21, RNA in situ) PMID:15465499; (TS22, RNA in situ) PMID:14681479; 1 more
- F2r: (TS28, RNA in situ) PMID:16602821
- F2rl1: (TS28, RT-PCR) PMID:20152175; (TS28, RNA in situ) PMID:16602821
- F2rl2: (TS28, RNA in situ) PMID:16602821
- F2rl3: (TS28, RNA in situ) PMID:16602821
- F8: (TS28, RT-PCR)
- Fabp3: (TS28, RT-PCR); (TS22, RNA in situ) PMID:14681479
- Fabp4: (TS28, RNA in situ) PMID:16602821
- Fabp5: (TS28, RNA in situ) PMID:16602821
- Fabp7: (TS21, RNA in situ) PMID:15890332; (TS24, RT-PCR) PMID:26655900; 19 more
- Fadd: (TS28, RT-PCR)
- Fads1: (TS22, RNA in situ) PMID:14681479
- Fads2: (TS22, RNA in situ) PMID:14681479
- Faf1: (TS28, RT-PCR)
- Fah (fumarylacetoacetate hydrolase): (TS22, RNA in situ) PMID:14681479
- Faim2: (TS28, RT-PCR); (TS28, knock-in reporter)
- Fam114a2: (TS22, RNA in situ) PMID:14681479
- Fam120a: (TS28, RNA in situ) PMID:15226823; (TS28, immunohistochemistry) PMID:18413649
- Fam120b: (TS28, knock-in reporter) PMID:24194600
- Fam124b: (TS28, immunohistochemistry) PMID:23285124; (TS28, RNA in situ) PMID:23285124
- Fam131a: (TS28, RNA in situ) PMID:16602821
- Fam13b: (TS28, knock-in reporter) PMID:24194600
- Fam171b: (TS28, RNA in situ) PMID:16602821
- Fam193b: (TS28, RNA in situ) PMID:16602821
- Fam20c: (TS27, RNA in situ) PMID:20644212; (TS23, immunohistochemistry) PMID:20644212; 2 more
- Fam217b: (TS28, knock-in reporter) PMID:24194600
- Fam222b: (TS28, RNA in situ) PMID:16602821
- Fam234b: (TS28, RNA in situ) PMID:16602821
- Fam3c: (TS28, immunohistochemistry) PMID:27256505; (TS28, western) PMID:27256505
- Fam89b: (TS28, RNA in situ) PMID:10512749
- Fancc: (TS28, RNA in situ) PMID:15226823
- Fance: (TS28, RNA in situ) PMID:15226823
- Farp1: (TS28, RNA in situ) PMID:16602821
- Farp2: (TS27, RNA in situ) PMID:12935915; (TS24, RNA in situ) PMID:12935915; 5 more
- Fars2: (TS22, RNA in situ) PMID:14681479
- Farsa: (TS22, RNA in situ) PMID:14681479
- Farsb (phenylalanyl-tRNA synthetase, beta subunit): (TS22, RNA in situ) PMID:14681479
- Fas: (TS28, RT-PCR)
- Fasn: (TS22, RNA in situ) PMID:14681479
- Fastkd5: (TS28, knock-in reporter) PMID:24194600
- Fat3: (TS27, immunohistochemistry) PMID:17131403; (TS28, RNA in situ) PMID:16059920; 6 more
- Fat4: (TS22, western) PMID:19506035; (TS22, immunohistochemistry) PMID:19506035; 1 more
- Fbf1: (TS23, RT-PCR) PMID:30626697
- Fbl: (TS28, western) PMID:28337219
- Fblim1: (TS21, RNA in situ) PMID:15618518
- Fbln5: (TS28, RNA in situ) PMID:16602821
- Fbp1: (TS25, RT-PCR) PMID:27215380
- Fbp2: (TS25, RT-PCR) PMID:27215380
- Fbxl16 (F-box and leucine-rich repeat protein 16): (TS28, knock-in reporter) PMID:24194600
- Fbxl20: (TS28, knock-in reporter) PMID:24194600
- Fbxl21: (TS28, knock-in reporter) PMID:24194600
- Fbxl5: (TS28, RNA in situ) PMID:16602821
- Fbxo11: (TS28, knock-in reporter) PMID:24194600
- Fbxo25: (TS28, RNA in situ) PMID:16278047; (TS22, RNA in situ) PMID:16278047
- Fbxo30: (TS28, knock-in reporter) PMID:24194600
- Fbxo32 (F-box protein 32): (TS22, RNA in situ) PMID:29142217
- Fbxo38: (TS28, RNA in situ) PMID:16602821; (TS22, RNA in situ) PMID:19521500
- Fbxo41: (TS24, western) PMID:26063905; (TS26, western) PMID:26063905; 3 more
- Fbxw2: (TS28, RNA in situ) PMID:16602821
- Fbxw9: (TS28, knock-in reporter) PMID:24194600
- Fcer1g: (TS28, RNA in situ) PMID:16602821
- Fdft1: (TS23, RNA in situ) PMID:21267068; (TS22, RNA in situ) PMID:14681479
- Fdps: (TS22, RNA in situ) PMID:14681479
- Fdxacb1: (TS28, knock-in reporter) PMID:24194600
- Fem1a: (TS28, RNA in situ) PMID:16602821
- Fem1b: (TS28, RNA in situ) PMID:16602821
- Fem1c: (TS28, RNA in situ) PMID:16602821
- Fer: (TS28, RNA in situ) PMID:16602821
- Ferd3l: (TS26, RT-PCR) PMID:11472856
- Fes (Fes proto-oncogene, tyrosine kinase): (TS28, RNA in situ) PMID:16602821
- Fev: (TS27, RNA in situ) PMID:15618518
- Fez1: (TS28, western) PMID:18647754
- Fezf1: (TS22, RT-PCR) PMID:20089898
- Fezf2: (TS26, RNA in situ) PMID:30635555; (TS27, RNA in situ) PMID:15618518; 5 more
- Fgd1: (TS28, RT-PCR)
- Fgd5: (TS21, RNA in situ) PMID:15618518
- Fgd6 (FYVE, RhoGEF and PH domain containing 6): (TS21, RT-PCR) PMID:27224923
- Fgf1: (TS22, RNA in situ) PMID:14681479; (TS28, RNA in situ) PMID:16602821
- Fgf10: (TS22, RNA in situ) PMID:14681479
- Fgf11: (TS28, RNA in situ) PMID:16602821; (TS22, RNA in situ) PMID:14681479
- Fgf12: (TS22, RNA in situ) PMID:14681479; (TS28, RNA in situ) PMID:8790420; 1 more
- Fgf13: (TS22, RNA in situ) PMID:14681479; (TS28, RNA in situ) PMID:10644718
- Fgf14: (TS22, RNA in situ) PMID:14681479; (TS28, RNA in situ) PMID:10644718
- Fgf15: (TS22, RNA in situ) PMID:14681479
- Fgf18: (TS22, RNA in situ) PMID:14681479; (TS20, RT-PCR) PMID:29184203; 1 more
- Fgf2: (TS22, immunohistochemistry) PMID:9687490
- Fgf22: (TS28, knock-in reporter) PMID:24194600
- Fgf6: (TS24, RNA in situ) PMID:8883961; (TS22, RNA in situ) PMID:14681479
- Fgf8: (TS20, RNA in situ) PMID:11960706; (TS20, RT-PCR) PMID:38459149
- Fgf9: (TS20, RNA in situ) PMID:10474167; (TS28, RT-PCR); 3 more
- Fgfr1 (fibroblast growth factor receptor 1): (TS22, RT-PCR) PMID:9010207; (TS22, RNA in situ) PMID:1667382; 6 more
- Fgfr2: (TS22, RT-PCR) PMID:9010207; (TS28, northern) PMID:8382556; 7 more
- Fgfr3: (TS22, RNA in situ) PMID:14681479; (TS20, RT-PCR) PMID:9010207; 3 more
- Fgfr4: (TS28, RNA in situ) PMID:16602821; (TS22, RNA in situ) PMID:14681479
- Fgfrl1: (TS28, RNA in situ) PMID:16602821
- Fh1: (TS25, RT-PCR) PMID:27215380; (TS22, RNA in situ) PMID:14681479
- Fhl1: (TS22, RNA in situ) PMID:35132236; (TS22, RNA in situ) PMID:14681479
- Fhod3: (TS28, RT-PCR) PMID:36627242
- Fibcd1: (TS28, RT-PCR) PMID:35916241; (TS28, RNA in situ) PMID:35916241
- Fig4: (TS23, RNA in situ) PMID:21267068
- Fitm2: (TS28, knock-in reporter) PMID:24194600
- Fjx1: (TS28, RNA in situ) PMID:16059920; (TS27, RNA in situ) PMID:10072791
- Fkbp1b: (TS28, knock-in reporter) PMID:24194600
- Fkbp2 (FK506 binding protein 2): (TS28, RNA in situ) PMID:16602821
- Fkbp3: (TS22, RNA in situ) PMID:14681479
- Fkbp5: (TS28, RT-PCR)
- Fkbp7: (TS28, RNA in situ) PMID:16602821
- Fktn: (TS28, RNA in situ) PMID:16602821; (TS28, RNA in situ) PMID:12408965; 5 more
- Flna: (TS28, western) PMID:30013108; (TS20, RT-PCR) PMID:30013108; 10 more
- Flnb: (TS28, RT-PCR) PMID:28175289
- Flot1: (TS22, RNA in situ) PMID:14681479
- Flot2: (TS28, RT-PCR)
- Flrt2: (TS28, RNA in situ) PMID:16602821
- Flt1: (TS28, RNA in situ) PMID:16602821; (TS28, RT-PCR)
- Flt3: (TS28, northern) PMID:7917833; (TS28, RNA in situ) PMID:16602821
- Flt3l: (TS28, RNA in situ) PMID:16602821
- Flt4: (TS26, RNA in situ) PMID:30635555; (TS28, RNA in situ) PMID:16602821
- Flywch1 (FLYWCH-type zinc finger 1): (TS28, knock-in reporter) PMID:24194600
- Fmc1: (TS28, knock-in reporter) PMID:24194600
- Fmn1: (TS28, northern) PMID:19383632
- Fmn2 (formin 2): (TS28, RNA in situ) PMID:10781961; (TS27, RNA in situ) PMID:10781961
- Fmnl3: (TS28, knock-in reporter) PMID:24194600
- Fmo3: (TS28, RNA in situ) PMID:16602821
- Fmod (fibromodulin): (TS28, RNA in situ) PMID:16602821
- Fmr1 (fragile X messenger ribonucleoprotein 1): (TS28, northern) PMID:19362146; (TS21, RNA in situ) PMID:16033648; 4 more
- Fnta: (TS28, RT-PCR)
- Fos: (TS28, immunohistochemistry) PMID:42275152; (TS24, RT-PCR) PMID:42072352; 4 more
- Fosb: (TS27, RNA in situ) PMID:15618518
- Fosl2: (TS28, RNA in situ) PMID:7700631; (TS27, RNA in situ) PMID:7700631; 4 more
- Foxa1: (TS21, RNA in situ) PMID:15618518; (TS28, RNA in situ) PMID:16602821
- Foxa2: (TS28, RNA in situ) PMID:16602821
- Foxa3: (TS28, RNA in situ) PMID:16602821; (TS22, RNA in situ) PMID:21122108
- Foxb1: (TS22, RNA in situ) PMID:14681479
- Foxb2: (TS22, RNA in situ) PMID:14681479; (TS22, RNA in situ) PMID:19521500
- Foxc2: (TS28, RNA in situ) PMID:16602821
- Foxd1: (TS21, RNA in situ) PMID:15618518; (TS28, RNA in situ) PMID:16602821
- Foxd2: (TS21, RNA in situ) PMID:15618518
- Foxd3: (TS27, RNA in situ) PMID:15618518; (TS21, RNA in situ) PMID:15618518; 2 more
- Foxe3: (TS22, RNA in situ) PMID:14681479
- Foxf1 (forkhead box F1): (TS28, knock-in reporter) PMID:12711542; (TS28, RT-PCR) PMID:19020777
- Foxg1: (TS20, immunohistochemistry) PMID:30821834; (TS25, immunohistochemistry) PMID:22516202; 13 more
- Foxi2: (TS24, RNA in situ) PMID:16289364
- Foxj1: (TS21, RNA in situ) PMID:15618518; (TS27, RNA in situ) PMID:15618518
- Foxj2: (TS28, RNA in situ) PMID:16602821; (TS22, RNA in situ) PMID:14681479
- Foxj3: (TS21, western) PMID:41803108; (TS25, western) PMID:41803108; 5 more
- Foxk1: (TS27, RNA in situ) PMID:15618518; (TS28, RNA in situ) PMID:16602821
- Foxl1: (TS22, RNA in situ) PMID:14681479; (TS27, RNA in situ) PMID:15618518
- Foxm1: (TS22, immunohistochemistry) PMID:37900274; (TS21, RNA in situ) PMID:15618518; 3 more
- Foxn1 (forkhead box N1): (TS28, RNA in situ) PMID:16602821
- Foxn3 (forkhead box N3): (TS21, RNA in situ) PMID:15618518; (TS27, RNA in situ) PMID:15618518
- Foxn4: (TS28, RNA in situ) PMID:16602821
- Foxo1: (TS28, RT-PCR) PMID:42072352; (TS21, RNA in situ) PMID:15618518; 5 more
- Foxo3 (forkhead box O3): (TS28, knock-in reporter) PMID:24194600; (TS24, RT-PCR) PMID:42072352; 4 more
- Foxo4: (TS28, RNA in situ) PMID:16602821; (TS21, RNA in situ) PMID:15618518; 1 more
- Foxo6: (TS26, RNA in situ) PMID:12857750; (TS26, RNA in situ) PMID:16326148; 3 more
- Foxp1 (forkhead box P1): (TS27, immunohistochemistry) PMID:28204507; (TS28, RT-PCR) PMID:28204507; 12 more
- Foxp2 (forkhead box P2): (TS26, RNA in situ) PMID:30635555; (TS26, RNA in situ) PMID:21368052; 18 more
- Foxp3: (TS28, RNA in situ) PMID:16602821
- Foxp4: (TS22, RNA in situ) PMID:14516685; (TS28, RNA in situ) PMID:16602821; 4 more
- Foxq1: (TS23, RNA in situ) PMID:21122108; (TS27, RNA in situ) PMID:15618518
- Foxred2 (FAD-dependent oxidoreductase domain containing 2): (TS28, knock-in reporter) PMID:24194600
- Fpgs: (TS28, RT-PCR)
- Frat1 (frequently rearranged in advanced T cell lymphomas): (TS28, knock-in reporter) PMID:10534617; (TS27, knock-in reporter) PMID:10534617
- Frat2: (TS22, RNA in situ) PMID:14681479
- Frk: (TS28, RT-PCR)
- Frmd4a: (TS22, RNA in situ) PMID:21862448
- Frmd4b: (TS28, knock-in reporter) PMID:24194600
- Frmd7: (TS27, western) PMID:19892780; (TS27, immunohistochemistry) PMID:19892780
- Frrs1l: (TS28, knock-in reporter) PMID:24194600
- Frs2: (TS28, RNA in situ) PMID:19187780; (TS28, immunohistochemistry) PMID:19187780; 1 more
- Fryl: (TS28, RNA in situ) PMID:15226823
- Frzb: (TS22, RNA in situ) PMID:14681479; (TS28, RT-PCR)
- Fscn1 (fascin actin-bundling protein 1): (TS22, RNA in situ) PMID:15465486; (TS20, RNA in situ) PMID:15465486

Identifier: EMAPA:17544
Parent terms: part of telencephalon; part of cerebral hemisphere gray matter
Child terms with annotated genes: cerebral cortex mantle layer (267); cerebral cortex marginal layer (387); cerebral cortex ventricular layer (2597); cortical subplate (267); cerebral cortex subventricular zone (1249); cerebral cortex ventricular zone (176); cortical plate (2464); cerebral cortex intermediate zone (978); cerebral cortex marginal zone (90); neocortex (3261); cerebral cortex vascular element (32); cortical preplate (98)
